LSM2 (Saccharomyces cerevisiae): relations recorded in curated interaction databases

LSM2 interacts with AAR2 (IntAct) [PMID 16429126]; ADH3 (IntAct) [PMID 16429126]; BUD31 (IntAct) [PMID 16429126]; CCT8 (IntAct) [PMID 11805837]; CDC40 (IntAct) [PMID 16429126]; CWC22 (IntAct) [PMID 16429126]; DCP1 (IntAct/BioGRID) [PMID 10688190, 10761922, 16429126]; DCP2 (IntAct/BioGRID) [PMID 10900456, 16429126]; ECM2 (IntAct) [PMID 16429126]; EDC3 (IntAct/BioGRID) [PMID 10900456, 16429126]; FAR1 (IntAct/BioGRID) [PMID 10900456]; ISY1 (IntAct) [PMID 16429126]; LSM1 (IntAct/BioGRID) [PMID 10428970, 10688190, 10747033, 10900456, 11805826, 11805837 and 7 more]; LSM3 (IntAct/BioGRID) [PMID 10428970, 10747033, 10900456, 16429126, 16554755, 18329667 and 7 more]; LSM4 (IntAct/BioGRID) [PMID 10428970, 11805837, 16429126, 16554755, 18467557, 20108977 and 2 more]; LSM5 (IntAct/BioGRID) [PMID 10428970, 10688190, 10900456, 11805826, 16429126, 16554755 and 3 more]; LSM6 (IntAct/BioGRID) [PMID 10428970, 10688190, 10900456, 16429126, 16554755, 20108977 and 2 more]; LSM7 (IntAct/BioGRID) [PMID 10428970, 10688190, 11805826, 11805837, 16429126, 16554755 and 3 more]; LSM8 (IntAct/BioGRID) [PMID 9207794, 10428970, 10688190, 10747033, 10900456, 11805837 and 5 more]; MSL1 (IntAct) [PMID 16429126]; NAB2 (BioGRID) [PMID 19840948]; NEO1 (IntAct/BioGRID) [PMID 10900456]; NOT3 (IntAct/BioGRID) [PMID 18467557]; PAB1 (IntAct/BioGRID) [PMID 16429126]; PGK1 (BioGRID) [PMID 17513695].
LSM2 interacts with PRP19 (IntAct/BioGRID) [PMID 11804584, 16429126]; RAD18 (IntAct/BioGRID) [PMID 10900456]; RIC1 (IntAct/BioGRID) [PMID 10900456]; RNR3 (IntAct/BioGRID) [PMID 10900456]; RPL5 (IntAct) [PMID 16429126]; SNU13 (IntAct) [PMID 26829225]; SSA1 (IntAct) [PMID 19536198]; TPT1 (IntAct/BioGRID) [PMID 10900456]; XRN1 (IntAct/BioGRID) [PMID 10900456, 16429126, 16554755].
LSM2 is in a complex with LSM1 (IntAct) [PMID 14681455, 17513695, 19279404, 23392247, 24139796]; LSM3 (IntAct) [PMID 10369684, 11804584, 14681455, 15075370, 17513695, 19279404 and 4 more]; LSM4 (IntAct) [PMID 10369684, 11804584, 14681455, 15075370, 17513695, 19279404 and 4 more]; LSM5 (IntAct) [PMID 10369684, 11804584, 14681455, 15075370, 17513695, 19279404 and 4 more]; LSM6 (IntAct) [PMID 10369684, 11804584, 14681455, 15075370, 17513695, 19279404 and 4 more]; LSM7 (IntAct) [PMID 10369684, 11804584, 14681455, 15075370, 17513695, 19279404 and 4 more]; LSM8 (IntAct) [PMID 10369684, 11804584, 14681455, 19941820, 22762203, 23392247]; SNU13 (IntAct) [PMID 11804584, 14681455, 19941820, 22762203].